# regulation of modification of postsynaptic actin cytoskeleton

Organism: Bos taurus
Source: Gene Ontology annotations
Aspect: biological process
Evidence codes: IEA electronic annotation

Any process that modulates the frequency, rate or extent of modification of postsynaptic actin cytoskeleton.

Genes annotated directly (3):
- CYFIP1 (cytoplasmic FMR1 interacting protein 1): involved in, IEA
- PRMT8 (protein arginine methyltransferase 8): involved in, IEA
- RHOA (ras homolog family member A): involved in, IEA

Identifier: GO:1905274
Synonyms: regulation of postsynaptic actin cytoskeleton remodelling
Parent terms: is a regulation of modification of postsynaptic structure
Regulates: regulates modification of postsynaptic actin cytoskeleton
